XRCC5 (X-ray repair cross complementing 5) (part 4 of 8)
Homo sapiens, GTRD 20.06

Method: at least one ChIP-seq meta-cluster of the factor in the promoter, -1000 to +100 bp from the transcription start site

Bound genes, continued:
ENSG00000259349, ENSG00000259353, ENSG00000259354, ENSG00000259370, ENSG00000259380, ENSG00000259409, ENSG00000259424, ENSG00000259425, ENSG00000259433, ENSG00000259457, ENSG00000259461, ENSG00000259467, ENSG00000259474, ENSG00000259498, ENSG00000259522, ENSG00000259532, ENSG00000259564, ENSG00000259572, ENSG00000259577, ENSG00000259579, ENSG00000259580, ENSG00000259589, ENSG00000259595, ENSG00000259641, ENSG00000259669,
ENSG00000259675, ENSG00000259685, ENSG00000259687, ENSG00000259699, ENSG00000259700, ENSG00000259709, ENSG00000259712, ENSG00000259742, ENSG00000259753, ENSG00000259755, ENSG00000259775, ENSG00000259784, ENSG00000259786, ENSG00000259788, ENSG00000259826, ENSG00000259827, ENSG00000259843, ENSG00000259848, ENSG00000259863, ENSG00000259864, ENSG00000259867, ENSG00000259900, ENSG00000259910, ENSG00000259923, ENSG00000259929,
ENSG00000259943, ENSG00000259984, ENSG00000260000, ENSG00000260007, ENSG00000260018, ENSG00000260031, ENSG00000260057, ENSG00000260081, ENSG00000260082, ENSG00000260093, ENSG00000260101, ENSG00000260113, ENSG00000260123, ENSG00000260148, ENSG00000260156, ENSG00000260170, ENSG00000260173, ENSG00000260209, ENSG00000260213, ENSG00000260219, ENSG00000260233, ENSG00000260249, ENSG00000260274, ENSG00000260281, ENSG00000260282,
ENSG00000260285, ENSG00000260338, ENSG00000260342, ENSG00000260350, ENSG00000260395, ENSG00000260404, ENSG00000260411, ENSG00000260420, ENSG00000260430, ENSG00000260475, ENSG00000260493, ENSG00000260498, ENSG00000260519, ENSG00000260526, ENSG00000260537, ENSG00000260565, ENSG00000260572, ENSG00000260584, ENSG00000260608, ENSG00000260624, ENSG00000260641, ENSG00000260657, ENSG00000260669, ENSG00000260678, ENSG00000260702,
ENSG00000260714, ENSG00000260729, ENSG00000260735, ENSG00000260742, ENSG00000260774, ENSG00000260776, ENSG00000260778, ENSG00000260782, ENSG00000260797, ENSG00000260806, ENSG00000260837, ENSG00000260851, ENSG00000260874, ENSG00000260899, ENSG00000260908, ENSG00000260914, ENSG00000260924, ENSG00000260927, ENSG00000260992, ENSG00000261002, ENSG00000261029, ENSG00000261054, ENSG00000261067, ENSG00000261071, ENSG00000261147,
ENSG00000261202, ENSG00000261215, ENSG00000261220, ENSG00000261227, ENSG00000261235, ENSG00000261242, ENSG00000261348, ENSG00000261416, ENSG00000261420, ENSG00000261423, ENSG00000261427, ENSG00000261431, ENSG00000261439, ENSG00000261459, ENSG00000261471, ENSG00000261485, ENSG00000261487, ENSG00000261514, ENSG00000261553, ENSG00000261574, ENSG00000261575, ENSG00000261582, ENSG00000261595, ENSG00000261604, ENSG00000261611,
ENSG00000261645, ENSG00000261717, ENSG00000261725, ENSG00000261759, ENSG00000261832, ENSG00000261882, ENSG00000261884, ENSG00000261886, ENSG00000262001, ENSG00000262099, ENSG00000262141, ENSG00000262222, ENSG00000262235, ENSG00000262248, ENSG00000262304, ENSG00000262420, ENSG00000262481, ENSG00000262560, ENSG00000262583, ENSG00000262587, ENSG00000262633, ENSG00000262636, ENSG00000262660, ENSG00000262681, ENSG00000262691,
ENSG00000262728, ENSG00000262772, ENSG00000262801, ENSG00000262879, ENSG00000263013, ENSG00000263020, ENSG00000263063, ENSG00000263096, ENSG00000263125, ENSG00000263212, ENSG00000263237, ENSG00000263293, ENSG00000263307, ENSG00000263370, ENSG00000263604, ENSG00000263627, ENSG00000263809, ENSG00000263829, ENSG00000263884, ENSG00000263917, ENSG00000263963, ENSG00000264057, ENSG00000264058, ENSG00000264066, ENSG00000264070,
ENSG00000264093, ENSG00000264138, ENSG00000264148, ENSG00000264187, ENSG00000264289, ENSG00000264300, ENSG00000264404, ENSG00000264431, ENSG00000264488, ENSG00000264527, ENSG00000264538, ENSG00000264575, ENSG00000264589, ENSG00000264630, ENSG00000264668, ENSG00000264772, ENSG00000264775, ENSG00000264813, ENSG00000264834, ENSG00000264845, ENSG00000264860, ENSG00000264914, ENSG00000264920, ENSG00000264970, ENSG00000265008,
ENSG00000265028, ENSG00000265099, ENSG00000265168, ENSG00000265179, ENSG00000265257, ENSG00000265293, ENSG00000265342, ENSG00000265451, ENSG00000265545, ENSG00000265574, ENSG00000265758, ENSG00000265794, ENSG00000265799, ENSG00000265818, ENSG00000265883, ENSG00000265888, ENSG00000265907, ENSG00000266036, ENSG00000266086, ENSG00000266117, ENSG00000266120, ENSG00000266149, ENSG00000266153, ENSG00000266202, ENSG00000266227,
ENSG00000266236, ENSG00000266256, ENSG00000266302, ENSG00000266304, ENSG00000266441, ENSG00000266501, ENSG00000266575, ENSG00000266604, ENSG00000266824, ENSG00000266865, ENSG00000266904, ENSG00000266907, ENSG00000266913, ENSG00000266929, ENSG00000266933, ENSG00000266950, ENSG00000266955, ENSG00000266969, ENSG00000266973, ENSG00000266978, ENSG00000266997, ENSG00000267001, ENSG00000267002, ENSG00000267022, ENSG00000267036,
ENSG00000267047, ENSG00000267048, ENSG00000267059, ENSG00000267082, ENSG00000267084, ENSG00000267101, ENSG00000267110, ENSG00000267120, ENSG00000267121, ENSG00000267140, ENSG00000267144, ENSG00000267147, ENSG00000267168, ENSG00000267173, ENSG00000267174, ENSG00000267179, ENSG00000267182, ENSG00000267188, ENSG00000267191, ENSG00000267228, ENSG00000267239, ENSG00000267261, ENSG00000267264, ENSG00000267265, ENSG00000267278,
ENSG00000267280, ENSG00000267282, ENSG00000267287, ENSG00000267292, ENSG00000267299, ENSG00000267314, ENSG00000267321, ENSG00000267322, ENSG00000267334, ENSG00000267335, ENSG00000267340, ENSG00000267348, ENSG00000267360, ENSG00000267383, ENSG00000267385, ENSG00000267395, ENSG00000267396, ENSG00000267409, ENSG00000267416, ENSG00000267422, ENSG00000267426, ENSG00000267432, ENSG00000267446, ENSG00000267475, ENSG00000267477,
ENSG00000267518, ENSG00000267532, ENSG00000267552, ENSG00000267561, ENSG00000267570, ENSG00000267597, ENSG00000267598, ENSG00000267653, ENSG00000267654, ENSG00000267658, ENSG00000267676, ENSG00000267691, ENSG00000267699, ENSG00000267737, ENSG00000267740, ENSG00000267750, ENSG00000267751, ENSG00000267760, ENSG00000267764, ENSG00000267765, ENSG00000267778, ENSG00000267852, ENSG00000267858, ENSG00000267905, ENSG00000267952,
ENSG00000267986, ENSG00000268061, ENSG00000268107, ENSG00000268133, ENSG00000268163, ENSG00000268173, ENSG00000268186, ENSG00000268230, ENSG00000268266, ENSG00000268267, ENSG00000268364, ENSG00000268400, ENSG00000268401, ENSG00000268407, ENSG00000268510, ENSG00000268614, ENSG00000268643, ENSG00000268723, ENSG00000268750, ENSG00000268784, ENSG00000268790, ENSG00000268858, ENSG00000268889, ENSG00000269014, ENSG00000269026,
ENSG00000269032, ENSG00000269035, ENSG00000269038, ENSG00000269054, ENSG00000269095, ENSG00000269107, ENSG00000269110, ENSG00000269118, ENSG00000269139, ENSG00000269145, ENSG00000269153, ENSG00000269181, ENSG00000269242, ENSG00000269303, ENSG00000269307, ENSG00000269352, ENSG00000269388, ENSG00000269403, ENSG00000269476, ENSG00000269514, ENSG00000269516, ENSG00000269533, ENSG00000269546, ENSG00000269565, ENSG00000269580,
ENSG00000269590, ENSG00000269646, ENSG00000269711, ENSG00000269749, ENSG00000269859, ENSG00000269921, ENSG00000269939, ENSG00000269954, ENSG00000269961, ENSG00000269968, ENSG00000270024, ENSG00000270069, ENSG00000270084, ENSG00000270136, ENSG00000270177, ENSG00000270200, ENSG00000270257, ENSG00000270282, ENSG00000270299, ENSG00000270316, ENSG00000270322, ENSG00000270335, ENSG00000270344, ENSG00000270352, ENSG00000270371,
ENSG00000270393, ENSG00000270412, ENSG00000270419, ENSG00000270435, ENSG00000270495, ENSG00000270504, ENSG00000270507, ENSG00000270549, ENSG00000270562, ENSG00000270604, ENSG00000270607, ENSG00000270673, ENSG00000270699, ENSG00000270708, ENSG00000270761, ENSG00000270764, ENSG00000270799, ENSG00000270870, ENSG00000270876, ENSG00000270954, ENSG00000270980, ENSG00000270982, ENSG00000270986, ENSG00000270987, ENSG00000270992,
ENSG00000271002, ENSG00000271022, ENSG00000271040, ENSG00000271049, ENSG00000271099, ENSG00000271119, ENSG00000271150, ENSG00000271250, ENSG00000271253, ENSG00000271264, ENSG00000271275, ENSG00000271284, ENSG00000271335, ENSG00000271361, ENSG00000271380, ENSG00000271414, ENSG00000271443, ENSG00000271490, ENSG00000271495, ENSG00000271498, ENSG00000271525, ENSG00000271538, ENSG00000271573, ENSG00000271576, ENSG00000271578,
ENSG00000271609, ENSG00000271612, ENSG00000271714, ENSG00000271741, ENSG00000271784, ENSG00000271849, ENSG00000271853, ENSG00000271855, ENSG00000271857, ENSG00000271888, ENSG00000271889, ENSG00000271918, ENSG00000271938, ENSG00000271949, ENSG00000271959, ENSG00000271991, ENSG00000272057, ENSG00000272081, ENSG00000272086, ENSG00000272104, ENSG00000272139, ENSG00000272146, ENSG00000272162, ENSG00000272172, ENSG00000272192,
ENSG00000272195, ENSG00000272205, ENSG00000272259, ENSG00000272269, ENSG00000272273, ENSG00000272277, ENSG00000272282, ENSG00000272297, ENSG00000272384, ENSG00000272407, ENSG00000272410, ENSG00000272438, ENSG00000272455, ENSG00000272459, ENSG00000272476, ENSG00000272502, ENSG00000272523, ENSG00000272524, ENSG00000272525, ENSG00000272556, ENSG00000272562, ENSG00000272617, ENSG00000272645, ENSG00000272647, ENSG00000272657,
ENSG00000272661, ENSG00000272662, ENSG00000272663, ENSG00000272677, ENSG00000272679, ENSG00000272692, ENSG00000272693, ENSG00000272710, ENSG00000272721, ENSG00000272741, ENSG00000272752, ENSG00000272762, ENSG00000272772, ENSG00000272822, ENSG00000272853, ENSG00000272869, ENSG00000272888, ENSG00000272896, ENSG00000272916, ENSG00000272921, ENSG00000272931, ENSG00000272933, ENSG00000272980, ENSG00000272994, ENSG00000273004,
ENSG00000273015, ENSG00000273025, ENSG00000273047, ENSG00000273049, ENSG00000273062, ENSG00000273066, ENSG00000273084, ENSG00000273106, ENSG00000273129, ENSG00000273137, ENSG00000273154, ENSG00000273155, ENSG00000273171, ENSG00000273179, ENSG00000273184, ENSG00000273189, ENSG00000273217, ENSG00000273257, ENSG00000273259, ENSG00000273269, ENSG00000273270, ENSG00000273272, ENSG00000273297, ENSG00000273331, ENSG00000273340,
ENSG00000273341, ENSG00000273345, ENSG00000273373, ENSG00000273432, ENSG00000273472, ENSG00000273537, ENSG00000273571, ENSG00000273596, ENSG00000273623, ENSG00000273628, ENSG00000273654, ENSG00000273674, ENSG00000273677, ENSG00000273701, ENSG00000273724, ENSG00000273734, ENSG00000273763, ENSG00000273998, ENSG00000274075, ENSG00000274154, ENSG00000274167, ENSG00000274173, ENSG00000274259, ENSG00000274269, ENSG00000274322,
ENSG00000274381, ENSG00000274430, ENSG00000274541, ENSG00000274547, ENSG00000274562, ENSG00000274579, ENSG00000274605, ENSG00000274637, ENSG00000274647, ENSG00000274717, ENSG00000274760, ENSG00000274775, ENSG00000274798, ENSG00000274823, ENSG00000274836, ENSG00000274845, ENSG00000274874, ENSG00000274922, ENSG00000274934, ENSG00000274944, ENSG00000274977, ENSG00000275011, ENSG00000275157, ENSG00000275198, ENSG00000275294,
ENSG00000275348, ENSG00000275359, ENSG00000275361, ENSG00000275372, ENSG00000275386, ENSG00000275406, ENSG00000275437, ENSG00000275515, ENSG00000275559, ENSG00000275613, ENSG00000275630, ENSG00000275634, ENSG00000275645, ENSG00000275646, ENSG00000275673, ENSG00000275674, ENSG00000275688, ENSG00000275693, ENSG00000275772, ENSG00000275784, ENSG00000275871, ENSG00000275875, ENSG00000275915, ENSG00000275944, ENSG00000275945,
ENSG00000275948, ENSG00000276087, ENSG00000276089, ENSG00000276100, ENSG00000276116, ENSG00000276185, ENSG00000276206, ENSG00000276210, ENSG00000276302, ENSG00000276427, ENSG00000276470, ENSG00000276528, ENSG00000276563, ENSG00000276678, ENSG00000276685, ENSG00000276718, ENSG00000276784, ENSG00000276805, ENSG00000276892, ENSG00000276923, ENSG00000276991, ENSG00000277041, ENSG00000277072, ENSG00000277103, ENSG00000277108,
ENSG00000277112, ENSG00000277142, ENSG00000277324, ENSG00000277357, ENSG00000277427, ENSG00000277444, ENSG00000277460, ENSG00000277496, ENSG00000277509, ENSG00000277511, ENSG00000277524, ENSG00000277527, ENSG00000277583, ENSG00000277599, ENSG00000277602, ENSG00000277764, ENSG00000277782, ENSG00000277830, ENSG00000277922, ENSG00000277957, ENSG00000277967, ENSG00000277971, ENSG00000277986, ENSG00000278013, ENSG00000278039,
ENSG00000278041, ENSG00000278050, ENSG00000278083, ENSG00000278144, ENSG00000278200, ENSG00000278217, ENSG00000278400, ENSG00000278513, ENSG00000278593, ENSG00000278667, ENSG00000278694, ENSG00000278773, ENSG00000278822, ENSG00000278893, ENSG00000278897, ENSG00000278909, ENSG00000278918, ENSG00000278922, ENSG00000278951, ENSG00000278952, ENSG00000278953, ENSG00000278966, ENSG00000278982, ENSG00000278983, ENSG00000278993,
ENSG00000278999, ENSG00000279011, ENSG00000279014, ENSG00000279019, ENSG00000279021, ENSG00000279029, ENSG00000279035, ENSG00000279048, ENSG00000279063, ENSG00000279065, ENSG00000279066, ENSG00000279068, ENSG00000279069, ENSG00000279073, ENSG00000279086, ENSG00000279093, ENSG00000279114, ENSG00000279119, ENSG00000279122, ENSG00000279126, ENSG00000279129, ENSG00000279135, ENSG00000279140, ENSG00000279152, ENSG00000279161,
ENSG00000279164, ENSG00000279173, ENSG00000279174, ENSG00000279205, ENSG00000279212, ENSG00000279227, ENSG00000279253, ENSG00000279255, ENSG00000279257, ENSG00000279259, ENSG00000279283, ENSG00000279300, ENSG00000279306, ENSG00000279322, ENSG00000279362, ENSG00000279363, ENSG00000279368, ENSG00000279369, ENSG00000279378, ENSG00000279405, ENSG00000279407, ENSG00000279410, ENSG00000279422, ENSG00000279423, ENSG00000279429,
ENSG00000279430, ENSG00000279446, ENSG00000279453, ENSG00000279454, ENSG00000279472, ENSG00000279473, ENSG00000279488, ENSG00000279491, ENSG00000279504, ENSG00000279536, ENSG00000279546, ENSG00000279579, ENSG00000279584, ENSG00000279591, ENSG00000279599, ENSG00000279601, ENSG00000279609, ENSG00000279610, ENSG00000279613, ENSG00000279617, ENSG00000279619, ENSG00000279641, ENSG00000279650, ENSG00000279663, ENSG00000279672,
ENSG00000279673, ENSG00000279689, ENSG00000279691, ENSG00000279692, ENSG00000279698, ENSG00000279708, ENSG00000279713, ENSG00000279729, ENSG00000279744, ENSG00000279775, ENSG00000279799, ENSG00000279803, ENSG00000279809, ENSG00000279814, ENSG00000279827, ENSG00000279834, ENSG00000279840, ENSG00000279841, ENSG00000279842, ENSG00000279852, ENSG00000279858, ENSG00000279859, ENSG00000279865, ENSG00000279877, ENSG00000279879,
ENSG00000279884, ENSG00000279886, ENSG00000279900, ENSG00000279901, ENSG00000279925, ENSG00000279930, ENSG00000279983, ENSG00000279993, ENSG00000280022, ENSG00000280032, ENSG00000280046, ENSG00000280053, ENSG00000280057, ENSG00000280129, ENSG00000280132, ENSG00000280137, ENSG00000280138, ENSG00000280139, ENSG00000280152, ENSG00000280155, ENSG00000280160, ENSG00000280161, ENSG00000280177, ENSG00000280178, ENSG00000280186,
ENSG00000280187, ENSG00000280194, ENSG00000280211, ENSG00000280212, ENSG00000280233, ENSG00000280240, ENSG00000280247, ENSG00000280266, ENSG00000280277, ENSG00000280300, ENSG00000280302, ENSG00000280303, ENSG00000280331, ENSG00000280351, ENSG00000280354, ENSG00000280357, ENSG00000280359, ENSG00000280363, ENSG00000280367, ENSG00000280376, ENSG00000280388, ENSG00000280390, ENSG00000280400, ENSG00000280414, ENSG00000280417,
ENSG00000280423, ENSG00000280426, ENSG00000280440, ENSG00000280444, ENSG00000280530, ENSG00000280537, ENSG00000280571, ENSG00000280603, ENSG00000280607, ENSG00000280671, ENSG00000280717, ENSG00000280734, ENSG00000280744, ENSG00000280778, ENSG00000280890, ENSG00000280893, ENSG00000280987, ENSG00000281010, ENSG00000281126, ENSG00000281162, ENSG00000281273, ENSG00000281311, ENSG00000281348, ENSG00000281501, ENSG00000281548,
ENSG00000281613, ENSG00000281620, ENSG00000281656, ENSG00000281676, ENSG00000281808, ENSG00000281855, ENSG00000281937, ENSG00000281938, ENSG00000282199, ENSG00000282206, ENSG00000282381, ENSG00000282508, ENSG00000282527, ENSG00000282682, ENSG00000282718, ENSG00000282804, ENSG00000282827, ENSG00000282836, ENSG00000282840, ENSG00000282870, ENSG00000282907, ENSG00000282922, ENSG00000282988, ENSG00000282995, ENSG00000282996,
ENSG00000283023, ENSG00000283065, ENSG00000283108, ENSG00000283117, ENSG00000283138, ENSG00000283142, ENSG00000283143, ENSG00000283151, ENSG00000283179, ENSG00000283189, ENSG00000283196, ENSG00000283201, ENSG00000283208, ENSG00000283224, ENSG00000283228, ENSG00000283233, ENSG00000283245, ENSG00000283251, ENSG00000283263, ENSG00000283269, ENSG00000283277, ENSG00000283299, ENSG00000283310, ENSG00000283332, ENSG00000283342,
ENSG00000283352, ENSG00000283366, ENSG00000283390, ENSG00000283403, ENSG00000283408, ENSG00000283411, ENSG00000283430, ENSG00000283451, ENSG00000283485, ENSG00000283515, ENSG00000283528, ENSG00000283563, ENSG00000283577, ENSG00000283580, ENSG00000283590, ENSG00000283602, ENSG00000283619, ENSG00000283635, ENSG00000283652, ENSG00000283679, ENSG00000283695, ENTPD1, ENTPD1-AS1, ENTPD2, ENTPD3-AS1,
ENTPD4, ENTPD5, ENTPD6, ENTPD7, ENTPD8, ENTR1, ENTREP3, ENY2, EOGT, EOLA1-DT, EOLA2, EOLA2-DT, EOMES, EP300, EP300-AS1, EP400, EP400P1, EPAS1, EPB41, EPB41L1, EPB41L2, EPB41L3, EPB41L4B, EPB41L5, EPB42,
EPC1, EPC1-AS1, EPC2, EPCAM, EPCIP-AS1, EPDR1, EPG5, EPHA1, EPHA1-AS1, EPHA2, EPHA3, EPHA5, EPHA5-AS1, EPHB1, EPHB2, EPHB3, EPHB4, EPHB6, EPHX1, EPHX2, EPIC1, EPM2A, EPM2A-DT, EPM2AIP1, EPN1,
EPN3, EPOP, EPOR, EPPK1, EPRS1, EPS15, EPS15-AS1, EPS15L1, EPS8, EPS8L1, EPS8L2, EPS8L3, EPSTI1, ERAL1, ERAP1, ERAP2, ERBB2, ERBB3, ERBIN, ERC1, ERC2, ERCC1, ERCC2, ERCC3, ERCC4,
ERCC5, ERCC6, ERCC6L, ERCC6L2, ERCC6L2-AS1, ERCC8, EREG, ERF, ERFE, ERG, ERG28, ERGIC1, ERGIC2, ERGIC3, ERH, ERI1, ERI2, ERI3, ERICH1, ERICH6, ERICH6-AS1, ERLEC1, ERLIN1, ERLIN2, ERMAP,
ERMARD, ERMN, ERMP1, ERN1, ERN2, ERO1A, ERO1B, ERP29, ERP44, ERRFI1, ERV3-1, ERVE-5, ERVFRD-1, ERVK3-1, ESAM, ESAM-AS1, ESCO1, ESCO2, ESD, ESF1, ESPL1, ESPN, ESPNL, ESR1, ESR2,
ESRP1, ESRP2, ESRRA, ESRRB, ESRRG, ESS2, ESYT1, ESYT2, ETAA1, ETF1, ETFA, ETFB, ETFBKMT, ETFDH, ETFRF1, ETHE1, ETNK1-DT, ETNK2, ETNPPL, ETS1, ETS2, ETV1, ETV2, ETV3, ETV4,
ETV5, ETV6, ETV7, EVA1A, EVA1A-AS, EVA1B, EVA1C, EVC, EVI5, EVI5L, EVL, EVPL, EVPLL, EWSR1, EXD1, EXD2, EXD3, EXO1, EXO5, EXOC1, EXOC1L, EXOC2, EXOC3, EXOC3L1, EXOC3L2,
EXOC3L4, EXOC4, EXOC5, EXOC6B, EXOC7, EXOC8, EXOG, EXOSC1, EXOSC10, EXOSC2, EXOSC3, EXOSC4, EXOSC5, EXOSC6, EXOSC7, EXOSC8, EXOSC8P1, EXOSC9, EXPH5, EXT1, EXT2, EXTL1, EXTL2, EXTL3, EXTL3-AS1,
EYA1, EYA3, EZH1, EZH2, EZR, EZR-AS1, F10, F11, F11-AS1, F11R, F12, F2, F2R, F2RL1, F2RL2, F2RL3, F3, F5, F7, F8, FA2H, FAABTP, FAAH2, FAAP100, FAAP20,
FAAP24, FABP1, FABP3, FABP5, FABP5P3, FABP5P5, FABP7, FADD, FADS1, FADS2, FADS3, FADS6, FAF1, FAF2, FAH, FAHD1, FAHD2A, FAHD2B, FAIM, FAIM2, FALEC, FAM107B, FAM110A, FAM110B, FAM110C,
FAM111A, FAM111A-DT, FAM111B, FAM114A1, FAM114A2, FAM117A, FAM117B, FAM120A, FAM120AOS, FAM120B, FAM124A, FAM124B, FAM131A, FAM131B, FAM131B-AS2, FAM131C, FAM133B, FAM133GP, FAM135A, FAM135A-AS1, FAM138B, FAM13A, FAM13B, FAM13C, FAM149A,
FAM149B1, FAM149DP, FAM151B, FAM151B-DT, FAM153CP, FAM156A, FAM157A, FAM161A, FAM161B, FAM162A, FAM167A, FAM168A, FAM168B, FAM169A, FAM171A2, FAM171B, FAM174A-DT, FAM174B, FAM174C, FAM178B, FAM180B, FAM184A, FAM185A, FAM186A, FAM187A,
FAM193A, FAM193B, FAM204A, FAM209B, FAM20A, FAM20B, FAM20C, FAM216A, FAM217B, FAM219A, FAM219B, FAM21EP, FAM220A, FAM221B, FAM222A, FAM222A-AS1, FAM222B, FAM225A, FAM225B, FAM227A, FAM227B, FAM228A, FAM228B, FAM229B, FAM234A,
FAM234B, FAM237A, FAM241A, FAM241B, FAM242A, FAM24B, FAM32A, FAM3B, FAM3C, FAM41C, FAM43A, FAM43B, FAM47E, FAM47E-STBD1, FAM50B, FAM53A, FAM53B, FAM66B, FAM66C, FAM76A, FAM76B, FAM78A, FAM78B, FAM81A, FAM86B1,
FAM86B3P, FAM86C1P, FAM86C2P, FAM86DP, FAM86EP, FAM86FP, FAM86GP, FAM86HP, FAM86KP, FAM86MP, FAM89A, FAM89B, FAM8A1, FAM91A1, FAN1, FANCA, FANCB, FANCD2, FANCE, FANCG, FANCI, FANCL, FANCM, FANK1, FAP,
FAR1, FAR2-AS1, FAR2P2, FAR2P3, FARP1, FARP2, FARS2, FARS2-AS2, FARSA, FARSB, FASN, FASTK, FASTKD1, FASTKD2, FASTKD3, FASTKD4, FASTKD5, FAT1, FAT3, FAT4, FAU, FAUP4, FAXC, FAXDC2, FBF1,
FBH1, FBL, FBLIM1, FBLL1, FBLN1, FBLN2, FBLN5, FBLN7, FBN1, FBN1-DT, FBN3, FBRS, FBRSL1, FBXL12, FBXL13, FBXL14, FBXL15, FBXL16, FBXL17, FBXL18, FBXL19, FBXL19-AS1, FBXL2, FBXL20, FBXL22,
FBXL3, FBXL4, FBXL5, FBXL6, FBXL8, FBXL9P, FBXO10, FBXO11, FBXO15, FBXO16, FBXO17, FBXO2, FBXO21, FBXO22, FBXO24, FBXO25, FBXO27, FBXO28, FBXO3, FBXO30, FBXO31, FBXO32, FBXO33, FBXO34, FBXO34-AS1,
FBXO36, FBXO38, FBXO39, FBXO4, FBXO41, FBXO42, FBXO43, FBXO44, FBXO45, FBXO46, FBXO48, FBXO5, FBXO6, FBXO7, FBXO8, FBXO9, FBXW11, FBXW2, FBXW4, FBXW4P1, FBXW5, FBXW7, FBXW8, FBXW9, FCAMR,
FCGR1A, FCGR2A, FCGR3A, FCGRT, FCHO1, FCHO2, FCHSD2, FCRL3-AS1, FCRLA, FCRLB, FCSK, FDFT1, FDPS, FDX1, FDX2, FDXACB1, FDXR, FECH, FEM1A, FEM1B, FEM1C, FEN1, FER, FER1L4, FER1L5,
FER1L6-AS1, FERMT1, FERMT2, FERMT3, FERRY3, FES, FETUB, FEZ2, FGA, FGB, FGD3, FGD4, FGD5, FGD5-AS1, FGD5P1, FGD6, FGF11, FGF12-AS1, FGF13, FGF14, FGF18, FGF19, FGF5, FGF7, FGF8,
FGF9, FGFBP2, FGFBP3, FGFR1, FGFR1OP2, FGFR2, FGFR3, FGFR3P6, FGFR4, FGFRL1, FGG, FGGY, FH, FHAD1, FHDC1, FHIP1A, FHIP1A-DT, FHIP1B, FHIP2A, FHIP2B, FHIT, FHL1, FHL1P1, FHL2, FHL3,
FHOD1, FHOD3, FIBCD1, FIBP, FICD, FIG4, FIGN, FIGNL1, FIGNL2-DT, FILIP1, FILIP1L, FIP1L1, FIRRE, FIRRM, FIS1, FITM1, FITM2, FIZ1, FJX1, FKBP10, FKBP14, FKBP15, FKBP1A, FKBP1B, FKBP2,
FKBP3, FKBP4, FKBP5, FKBP7, FKBP8, FKBP9, FKBPL, FKRP, FKTN, FKTN-AS1, FLACC1, FLAD1, FLCN, FLG-AS1, FLII, FLJ13224, FLJ30679, FLJ33534, FLJ38576, FLJ46284, FLNA, FLNB, FLNB-AS1, FLNC, FLNC-AS1,
FLOT1, FLOT2, FLRT3, FLT3LG, FLT4, FLVCR1, FLVCR1-DT, FLVCR2, FLYWCH1, FLYWCH2, FMC1, FMC1-LUC7L2, FMN2, FMNL1, FMNL2, FMNL3, FMO4, FMO5, FMOD, FMR1-AS1, FN1, FN3K, FN3KRP, FNBP1, FNBP1L,
FNBP4, FNDC1, FNDC1-IT1, FNDC11, FNDC3A, FNDC3B, FNDC4, FNDC5, FNDC7, FNIP1, FNIP2, FNTA, FNTB, FO704657.1, FOCAD-AS1, FOLH1, FOS, FOSB, FOSL1, FOSL2, FOSL2-AS1, FOXA1, FOXA2, FOXA3, FOXC1,
FOXC2, FOXD3, FOXD3-AS1, FOXH1, FOXJ1, FOXJ2, FOXJ3, FOXK2, FOXL1, FOXL2, FOXL2NB, FOXM1, FOXN2, FOXN3, FOXN3-AS2, FOXO1, FOXO1B, FOXO3, FOXO4, FOXP1, FOXP2, FOXP4, FOXP4-AS1, FOXRED1, FOXRED2,
FP565171.1, FPGS, FPGT, FPGT-TNNI3K, FPR1, FPR2, FRA10AC1, FRAS1, FRAT1, FRAT2, FREM1, FREY1, FRG1, FRG1-DT, FRG1BP, FRG1CP, FRG1HP, FRK, FRMD3, FRMD3-AS1, FRMD4A, FRMD4B, FRMD5, FRMD6, FRMD6-AS1,
FRMD8, FRMPD1, FRMPD2, FRRS1, FRS2, FRS3, FRY, FRYL, FRZB, FSAF1, FSBP, FSCN1, FSCN2, FSD1, FSD1L, FSD2, FSIP1, FSIP2, FST, FSTL3, FSTL5, FTCD, FTCDNL1, FTH1, FTL,
FTLP18, FTO, FTSJ1, FTSJ3, FTX, FUBP1, FUBP3, FUCA1, FUCA2, FUNDC1, FUNDC2, FUOM, FURIN, FUS, FUT1, FUT4, FUT5, FUT6, FUT8, FUZ, FXN, FXR1, FXR2, FXYD1, FXYD2,
FXYD3, FXYD5, FXYD6, FXYD6-AS1, FXYD7, FYB2, FYN, FYTTD1, FZD1, FZD2, FZD3, FZD4, FZD4-DT, FZD5, FZD6, FZD7, FZD8, FZD9, FZR1, G2E3, G2E3-AS1, G3BP1, G3BP2, G6PC1, G6PC2,
G6PC3, G6PD, GAA, GAB1, GAB2, GAB3, GABARAP, GABARAPL1, GABARAPL2, GABARAPL3, GABBR1, GABBR2, GABPA, GABPB1, GABPB2, GABRA2, GABRA5, GABRB3, GABRE, GAD1, GADD45A, GADD45B, GADD45GIP1, GADL1, GAK,
GAL, GAL3ST1, GAL3ST4, GALC, GALE, GALK1, GALK2, GALM, GALNS, GALNT1, GALNT10, GALNT11, GALNT12, GALNT14, GALNT16, GALNT18, GALNT2, GALNT3, GALNT4, GALNT6, GALNT7, GALNT7-DT, GALNTL5, GALNTL6, GALT,
GAMT, GAN, GANAB, GANC, GAP43, GAPDH, GAPDHP16, GAPDHP51, GAPDHP54, GAPVD1, GAR1, GAR1-DT, GAREM1, GAREM2, GARIN1B, GARIN5A, GARNL3, GARRE1, GARS1, GART, GAS1RR, GAS2, GAS2L1, GAS2L3, GAS5,
GAS7, GASK1B, GASK1B-AS1, GATA1, GATA2, GATA3, GATA3-AS1, GATA4, GATA5, GATA6, GATA6-AS1, GATAD1, GATAD2A, GATAD2B, GATB, GATC, GATD1, GATD1-DT, GATM, GBA1, GBA1LP, GBA2, GBF1, GBGT1, GBP1,
GBP5, GBX1, GBX2, GCA, GCAT, GCC1, GCC2, GCC2-AS1, GCDH, GCFC2, GCGR, GCH1, GCHFR, GCK, GCKR, GCLC, GCLM, GCM1, GCN1, GCNT1, GCNT2, GCNT3, GCOM1, GCSH, GCSIR,
GDAP1L1, GDAP2, GDE1, GDF11, GDF15, GDF2, GDF5, GDF7, GDF9, GDI1, GDI2, GDNF, GDPD1, GDPD2, GDPD3, GDPD4, GDPD5, GDPGP1, GEM, GEMIN2, GEMIN4, GEMIN5, GEMIN6, GEMIN7, GEMIN8,
GEN1, GET1, GET3, GET4, GFAP, GFER, GFI1, GFI1B, GFM1, GFM2, GFOD1, GFOD2, GFOD3P, GFPT1, GFPT2, GFRA2, GFRA4, GFUS, GFY, GGA1, GGA2, GGA3, GGACT, GGCT, GGCTP1,
GGCX, GGH, GGN, GGNBP2, GGPS1, GGT1, GGT5, GGT6, GGT7, GGTA1, GH1, GH2, GHDC, GHET1, GHITM, GHR, GHRH, GHRHR, GHRL, GHRLOS, GID4, GID8, GIGYF2, GIHCG, GIMD1,
GIN1, GINM1, GINS1, GINS2, GINS3, GINS4, GIPC1, GIPC2, GIPR, GIRGL, GIT1, GIT2, GJA9, GJB1, GJC1, GJC2, GJC3, GK, GK5, GKAP1, GLA, GLB1, GLB1L, GLB1L3, GLCCI1,
GLCE, GLDC, GLE1, GLG1, GLI1, GLI2, GLI3, GLI4, GLIPR1, GLIPR1L1, GLIPR1L2, GLIPR2, GLIS1, GLIS2, GLIS2-AS1, GLIS3, GLMN, GLMP, GLO1, GLOD4, GLOD5, GLP2R, GLRA1, GLRA3, GLRX
